Osteochondrodysplasia
Homo sapiens, Enrichr library GeDiPNet 2023

Set type: genes associated with a disease
Resource: http://gedipnet.bicnirrh.res.in/

Genes (121):
- COL9A1 (collagen type IX alpha 1 chain)
- ERF (ETS2 repressor factor)
- TAPT1 (transmembrane anterior posterior transformation 1)
- KCNJ8 (potassium inwardly rectifying channel subfamily J member 8)
- IL17RD (interleukin 17 receptor D)
- CCDC141 (coiled-coil domain containing 141)
- FLT1 (fms related receptor tyrosine kinase 1)
- HESX1 (HESX homeobox 1)
- P4HB (prolyl 4-hydroxylase subunit beta)
- SOX10 (SRY-box transcription factor 10)
- SLC39A13 (solute carrier family 39 member 13)
- KDR (kinase insert domain receptor)
- GJA1 (gap junction protein alpha 1)
- IFT140 (intraflagellar transport 140)
- CTSK (cathepsin K)
- CDH3 (cadherin 3)
- IFT172 (intraflagellar transport 172)
- NOTCH2 (notch receptor 2)
- PEX16 (peroxisomal biogenesis factor 16)
- PEX19 (peroxisomal biogenesis factor 19)
- WDR11 (WD repeat domain 11)
- GDF5 (growth differentiation factor 5)
- FGFR1 (fibroblast growth factor receptor 1)
- TRIP11 (thyroid hormone receptor interactor 11)
- DUSP6 (dual specificity phosphatase 6)
- SF3B4 (splicing factor 3b subunit 4)
- CTSA (cathepsin A)
- ACTG1 (actin gamma 1)
- PEX13 (peroxisomal biogenesis factor 13)
- FLNA (filamin A)
- GNAS (GNAS complex locus)
- CHST3 (carbohydrate sulfotransferase 3)
- LMX1B (LIM homeobox transcription factor 1 beta)
- KISS1R (KISS1 receptor)
- PEX14 (peroxisomal biogenesis factor 14)
- TTC21B (tetratricopeptide repeat domain 21B)
- TACR3 (tachykinin receptor 3)
- WDR19 (WD repeat domain 19)
- ANKH (ANKH inorganic pyrophosphate transport regulator)
- DYM (dymeclin)
- SLC26A2 (solute carrier family 26 member 2)
- DYNC2LI1 (dynein cytoplasmic 2 light intermediate chain 1)
- ACTB (actin beta)
- PEX10 (peroxisomal biogenesis factor 10)
- AKT1 (AKT serine/threonine kinase 1)
- PROKR2 (prokineticin receptor 2)
- HSPG2 (heparan sulfate proteoglycan 2)
- DLL3 (delta like canonical Notch ligand 3)
- TREM2 (triggering receptor expressed on myeloid cells 2)
- LIFR (LIF receptor subunit alpha)
- BCL2 (BCL2 apoptosis regulator)
- RECQL4 (RecQ like helicase 4)
- IHH (Indian hedgehog signaling molecule)
- DYNC2I2 (dynein 2 intermediate chain 2)
- PEX7 (peroxisomal biogenesis factor 7)
- FGF17 (fibroblast growth factor 17)
- ALDH3A2 (aldehyde dehydrogenase 3 family member A2)
- POLR1D (RNA polymerase I and III subunit D)
- COL2A1 (collagen type II alpha 1 chain)
- VEGFA (vascular endothelial growth factor A)
- RUNX2 (RUNX family transcription factor 2)
- DYNC2I1 (dynein 2 intermediate chain 1)
- ABCC9 (ATP binding cassette subfamily C member 9)
- TRPV4 (transient receptor potential cation channel subfamily V member 4)
- PEX1 (peroxisomal biogenesis factor 1)
- DMP1 (dentin matrix acidic phosphoprotein 1)
- SPRY4 (sprouty RTK signaling antagonist 4)
- LEMD3 (LEM domain containing 3)
- PEX11B (peroxisomal biogenesis factor 11 beta)
- SEMA3A (semaphorin 3A)
- NEU1 (neuraminidase 1)
- PEX6 (peroxisomal biogenesis factor 6)
- NLRC4 (NLR family CARD domain containing 4)
- BMPR1B (bone morphogenetic protein receptor type 1B)
- DCC (DCC netrin 1 receptor)
- DYNC2H1 (dynein cytoplasmic 2 heavy chain 1)
- DCHS1 (dachsous cadherin-related 1)
- CHD7 (chromodomain helicase DNA binding protein 7)
- TMEM67 (transmembrane protein 67)
- COL3A1 (collagen type III alpha 1 chain)
- KIF22 (kinesin family member 22)
- THRA (thyroid hormone receptor alpha)
- TRAPPC2 (trafficking protein particle complex subunit 2)
- GLB1 (galactosidase beta 1)
- PROK2 (prokineticin 2)
- IFT80 (intraflagellar transport 80)
- TYROBP (transmembrane immune signaling adaptor TYROBP)
- PTEN (phosphatase and tensin homolog)
- PISD (phosphatidylserine decarboxylase)
- SOST (sclerostin)
- FGFR3 (fibroblast growth factor receptor 3)
- NSMF (NMDA receptor synaptonuclear signaling and neuronal migration factor)
- PEX12 (peroxisomal biogenesis factor 12)
- PEX3 (peroxisomal biogenesis factor 3)
- HS6ST1 (heparan sulfate 6-O-sulfotransferase 1)
- SLC10A7 (solute carrier family 10 member 7)
- CEP120 (centrosomal protein 120)
- ADAMTSL2 (ADAMTS like 2)
- SEC23A (SEC23 homolog A, COPII component)
- ANOS1 (anosmin 1)
- ENPP1 (ectonucleotide pyrophosphatase/phosphodiesterase 1)
- TCOF1 (treacle ribosome biogenesis factor 1)
- KRAS (KRas proto-oncogene, GTPase)
- PEX26 (peroxisomal biogenesis factor 26)
- HBB (hemoglobin subunit beta)
- FLRT3 (fibronectin leucine rich transmembrane protein 3)
- PTH1R (parathyroid hormone 1 receptor)
- FGF8 (fibroblast growth factor 8)
- PEX2 (peroxisomal biogenesis factor 2)
- IDUA (alpha-L-iduronidase)
- FAT4 (FAT atypical cadherin 4)
- PHYH (phytanoyl-CoA 2-hydroxylase)
- COL11A1 (collagen type XI alpha 1 chain)
- POLR1C (RNA polymerase I and III subunit C)
- PEX5 (peroxisomal biogenesis factor 5)
- FEZF1 (FEZ family zinc finger 1)
- ALG9 (ALG9 alpha-1,2-mannosyltransferase)
- B4GALT7 (beta-1,4-galactosyltransferase 7)
- SEC24D (SEC24 homolog D, COPII component)
- GLI3 (GLI family zinc finger 3)
- NLRP3 (NLR family pyrin domain containing 3)
